Regulator (lncRNA or gene): LINC02418 (long independently transcribed non-coding RNA 2418)
Species: Homo sapiens
Database: LncTarD

Positively regulated targets (3):
- BCL2 (BCL2 apoptosis regulator): Colon cancer, ceRNA(miR-34b-5p), apoptosis process(-); PMID 32973404
- KNL1 (kinetochore scaffold 1): Lung adenocarcinoma, ceRNA(miR-4677-3p), cell proliferation(+);cell migration(+); PMID 32795273
- SEC61G (SEC61 translocon subunit gamma): Non-small cell lung cancer, ceRNA(miR-4677-3p), cell proliferation(+);cell invasion(+);cell invasion(-);; PMID 31841189
